Organism: Rattus norvegicus
Source: Rat Genome Database disease ontology annotations
Evidence codes: ISO sequence orthology

Genes annotated directly (1):
- Pik3ca (phosphatidylinositol-4,5-bisphosphate 3-kinase, catalytic subunit alpha): ISO from ClinVar PMID:22729224

Further genes annotated to more specific terms (1):
Akt2

Disease: Facial Hemihypertrophy
Identifier: DOID:9006378
Synonyms: Facial Asymmetry; Hemifacial Hyperplasia; Hemifacial Hypertrophy
Parent terms: is a Hyperplasia; is a Facial Asymmetry
Child terms with annotated genes: hypoinsulinemic hypoglycemia with hemihypertrophy (1)
